oef-1 (C2H2-type domain-containing protein)
Caenorhabditis elegans, GTRD 18.06

Method: at least one ChIP-seq meta-cluster of the factor in the promoter, -1000 to +100 bp from the transcription start site

Bound genes (2002):
suf-1 perm-1 snr-3 F54D5.7 B0393.12 K05C4.7 app-1 itsn-1 srbc-58 Y65A5A.1 R04D3.t2 mir-4934 sec-15 mir-36 vamp-7 wrt-3 M02F4.t1 F11A1.t1 W02H5.2 usp-48 T22D1.3 R08C7.12 bath-42 arid-1 reps-1
rps-19 C34C12.2 ran-2 inx-7 C01G10.7 smy-8 Y55F3AR.2 T06G6.15 F49D11.12 F58D5.10 F41D9.t3 21ur-12364 T08B6.64 T01B4.7 T04D3.10 pqbp-1.2 C38D4.10 icd-2 T19B4.8 ssup-72 D1046.t1 crn-1 nol-58 snpc-3.4 srpr-1.1
hecw-1 C27A2.10 rpn-6.1 K02C4.8 C09E7.7 vps-32.1 W08F4.3 kvs-3 rnp-6 F08H9.11 dad-1 Y48G1A.7 rsp-5 rps-18 unc-50 C53B7.8 C09B9.t1 rsp-6 C05H8.3 Y48A6B.3 klp-10 tos-1 W03C9.t1 C04G6.12 C37A2.t1
T26A8.6 rab-18 cdt-2 T01C3.13 Y22D7AL.t3 B0491.t1 C48C5.6 F21C3.t1 ntl-11 F54C9.9 wago-4 T08B2.13 sly-1 fbxa-106 C15H11.11 xpo-3 Y39B6A.70 zip-4 B0491.t2 ect-2 fust-1 Y9C9A.111 F10D2.13 C18A3.12 egg-4
mir-38 ife-3 21ur-6702 21ur-9145 Y53F4B.48 F14E5.7 K10D2.5 Y97E10AR.6 T06H11.17 sna-3 H09I01.2 Y34D9A.3 bmk-1 smrd-1 tebp-2 sls-2.9 ska-3 sls-2.14 gcy-35 F25H2.12 F42A10.12 ppk-2 W03F8.4 rpl-38 C28A5.12
H31G24.3 hpo-19 T03F7.8 21ur-6874 puf-11 hsp-1 rpl-13 rnh-2 rict-1 K03B8.t1 C47E8.4 C01F6.15 Y67H2A.2 sor-3 21ur-10291 F12F6.13 Y82E9BR.19 ZK783.t1 hsr-9 pycr-4 tpxl-1 C48C5.t1 linc-27 F42A6.6 supr-1
C24G6.8 T23F1.9 Y73F8A.1172 dli-1 puf-7 egg-6 Y47H9C.12 rps-11 clec-104 F12F6.14 F12D9.7 C15C6.t1 mrck-1 Y41C4A.11 C08D8.3 imb-2 R05H5.3 Y71D11A.7 heri-1 mip-1 gfat-1 rpn-3 C13G3.8 glp-1 Y48A6C.10
pash-1 clu-1 rbm-7 Y75B8A.31 JC8.15 T19H12.2 C10G11.12 F26E4.14 W05B2.8 plrg-1 eelo-2 R03D7.15 K07D4.2 rpl-36A Y73F8A.t1 klp-18 21ur-10581 Y71A12B.31 R06C1.4 rpl-21 Y55D9A.2 Y37E3.29 xpa-1 T28D6.15 cup-14
T10B9.11 sec-61.B smy-10 Y41D4A.4 Y49E10.21 C56C10.15 lin-23 cdc-5L ZC449.10 Y43D4A.5 R12C12.6 R03D7.2 mex-1 E02D9.1 cox-6B Y37E3.28 F44D12.16 T21B10.3 cpar-1 Y62E10A.13 T06G6.13 Y50D4C.8 R31.6 tmem-107 T22D1.8
nssp-62 Y47D3A.1 cey-2 exos-1 C17C3.22 sls-2.18 F15G9.t2 his-42 fbxa-90 mex-3 T04A8.17 mir-243 rrn-4.8 R01H5.t1 sup-6 nhr-255 F19C6.4 Y71F9AL.12 R31.2 T06H11.t2 C34C12.8 Y69A2AR.t3 W08E12.7 Y43F8C.9 rpl-29
rae-1 21ur-15207 vps-37 zipt-9 K09H9.7 prp-19 syp-2 F14H8.8 F43E12.t1 C46C2.12 K02D7.8 F57C2.5 rps-16 K09H11.9 F55A11.11 R04D3.t3 B0412.7 Y17D7B.4 T11G6.5 C45G9.2 Y39E4B.5 pfd-3 21ur-3338 zipt-11 R04D3.13
F13A7.14 C23G10.2 21ur-1545 icp-1 W03B1.5 hrpk-1 Y110A2AL.t2 xrep-4 rpa-1 nos-3 K02C4.7 C27A2.t1 eif-3.C larp-1 lipt-1 21ur-11359 LLC1.120 21ur-10927 C34E10.10 hsp-110 col-2 H04D03.2 rpa-2 clec-126 smu-2
Y111B2A.34 Y37A1B.334 F25F6.t2 idpp-5 F25H2.15 nrde-2 Y48G10A.2 C47B2.2 F14B4.1 tbcc-1 snpc-3.1 pph-4.1 F41A4.t1 F54F7.12 21ur-11678 Y7A9D.t3 F52H2.t2 dnj-19 tag-280 ints-5 fipr-17 F35A5.10 btbd-10 ekl-4 orc-4
mrpl-32 T28D6.10 dhs-8 C02B4.t1 uncp-18 ell-1 M106.6 T23G11.10 pak-2 mrpl-15 ecps-2 R151.11 asb-1 cpr-9 spgt-1 Y77E11A.7 znfx-1 B0523.6 K08E7.t1 F41A4.3 rps-10 rps-3A 21ur-3824 T25E4.3 Y62F5A.12
trcs-1 F09E5.9 spn-4 K02B12.11 Y48G1C.8 rpc-2 F22F1.8 Y62F5A.14 pld-1 plin-1 F38E11.11 sql-1 Y22D7AL.t4 smr-1 F48A11.4 dpm-3 T05G5.4 his-68 mir-1831 F14E5.8 rps-15 21ur-1139 T07D4.7 D1086.3 rocf-1
F54D5.22 M01F1.8 chp-1 F43E12.6 F38E11.14 mir-51 C45B11.8 Y24D9B.1 C47E8.11 T07A9.15 sls-2.17 W01A8.2 ivd-1 scm-1 F43G9.16 Y94H6A.3 rgr-1 oef-1 Y69A2AR.41 pos-1 21ur-9650 B0228.7 hxk-2 21ur-73 spat-1
21ur-1009 fip-1 sls-2.7 ZK1321.4 F10E9.5 21ur-13616 Y24D9A.14 eif-3.B Y39B6A.42 rps-4 B0001.7 rpl-37A Y54G9A.14 21ur-13462 W04C9.2 F59C12.t1 ZK829.13 snr-4 lin-9 spd-1 K02B12.t1 T04C12.18 ptpn-22 F39G3.3 mesp-1
lsl-1 21ur-6515 ppw-2 metl-1 arf-6 mlcd-1 thoc-3 hrpk-2 Y71G12B.30 lig-1 jtr-1 zhp-2 T04C12.24 ZK783.8 T19C4.16 twk-5 21ur-11860 F17C11.20 R02F2.7 21ur-10649 cls-2 F59E12.14 C52E4.8 far-4 F53E10.8
F08G5.t2 W08G11.6 gei-14 his-46 F55A11.7 Y62E10A.20 F22B3.16 fre-1 F37D6.3 B0244.t3 sls-2.16 Y54F10AR.1 ZK678.t1 K08D12.3 cutl-23 R04F11.2 F32H2.10 Y37B11A.4 F52B11.2 21ur-13723 C24G6.10 mir-4936 enu-3.2 rpl-18A cpz-1
C16C10.13 C52E4.15 T06E6.1 pop-1 coh-3 F22B3.19 atfs-1 spd-2 pcn-1 T06H11.18 R11G10.t1 C05G6.t1 Y75B12B.1 F02E9.7 21ur-11275 M02F4.t2 zyg-9 pdtf-1 21ur-2871 R05F9.14 W05F2.6 ZK617.14 F44A2.10 W01G7.4 srw-95
sep-1 W09B6.4 sls-2.19 smy-3 F56F3.t1 nra-2 F41D9.6 mdt-22 sin-3 F36H1.17 ran-1 prmt-9 pqn-20 Y43F8C.22 sls-2.4 21ur-7265 F35C11.5 rmd-1 F57B10.17 taf-11.3 R04E5.t4 F22F1.t6 Y48G8AL.18 sqv-8 cct-5
rab-5 gpi-1 memb-2 21ur-5535 C16A3.15 ZK829.7 T28D9.13 R04E5.t5 F52C9.10 21ur-2174 F10C1.17 Y60A3A.19 egg-3 21ur-4616 toca-2 21ur-10279 ZK484.9 Y111B2A.1 dot-1.1 attf-6 aspm-1 lin-53 prde-1 nfx-1 his-61
C37A2.8 ZC449.t1 W01D2.3 Y49F6B.8 Y23H5A.9 C33B4.4 F54D5.9 F22F1.t9 lgc-52 scav-3 F25H9.7 21ur-4073 K08F11.7 npp-7 21ur-15409 ctnb-1 C18E9.5 afmd-2 Y7A9D.63 atad-3 C15C6.5 F26E4.16 ubxn-1 rpl-15 B0513.t1
puf-3 cpg-2 F36H12.14 K10B2.4 usp-4 T01C1.9 cyb-3 nefr-1 drr-2 F37F2.2 Y67A10A.14 F32D8.13 coa-5 Y24D9A.9 ZK265.11 Y38F2AR.16 gfrl-1 T23F1.t1 smg-9 his-48 T26G10.1 K11E4.7 spe-5 slc-25A42 ZK546.18
F22B7.16 T05F1.4 21ur-9348 F59C12.7 K02D7.t1 21ur-3995 prmt-5 rfc-1 W02H5.17 F57F5.t1 21ur-11631 C02D4.8 mpz-5 clsp-1 F58D5.t1 21ur-2298 F54D8.7 cmtr-1 cyb-2.2 C08F8.9 R148.3 gfm-1 rib-2 cyn-3 ppw-1
par-3 cyc-2.1 mir-2213 F30H5.4 smc-3 rpl-23 zyg-1 sls-2.2 Y73F8A.t4 herd-1 F15B9.10 mir-35 21ur-4432 ehbp-1 nkcc-1 nspc-17 F59C12.10 Y105C5A.1284 acin-1 tag-151 Y48G8AL.17 F01G12.t1 pig-1 T03F7.14 thoc-7
hsp-60 Y82E9BR.t1 F28F8.11 gpd-1 Y53F4B.11 W03B1.17 pbs-1 21ur-6432 xpf-1 nuo-1 K04C2.t1 T08B2.t1 Y65A5A.t4 K04G7.1 21ur-13268 ulp-1 F54E7.11 tipn-1 Y54G9A.5 agt-2 Y51A2D.36 F42A10.t2 ddp-1 unc-85 dnj-15
F54C9.17 C18A11.t1 rack-1 F56H6.2 rab-30 C07H6.15 wip-1 lact-3 pid-3 T07F8.4 csr-1 acs-13 C16A3.11 F02E8.4 T06D8.11 cct-1 smo-1 C25F6.1 mask-1 F38E11.9 F28F8.t4 catp-6 C47E8.t1 nfm-1 ntl-4
epc-1 W09D6.t1 czw-1 21ur-7860 F38G1.5 ZK1067.10 linc-44 Y54E2A.8 Y53C10A.1 F07C6.4 T21B4.t1 fil-1 tomm-20 ire-1 T24B8.12 C46A5.6 F10C1.18 C28G1.t1 Y7A9D.62 K11H3.8 Y48G9A.7 B0350.t1 K11E4.t5 F35A5.t1 F56C9.6
cpf-2 T07D10.t1 F08G2.17 swp-1 eif-3.J Y54G11A.2 aipl-1 mrpl-49 F10E7.3 W06D4.3 haf-3 xrn-2 nasp-2 col-63 F22B5.6 Y57G11C.35 T03E6.13 K12H4.5 T13F2.6 W09G10.t3 21ur-2046 his-62 B0035.21 F27E11.t1 F32A6.12
set-26 klp-15 ZK792.7 F57G8.12 dkc-1 coa-7 smc-6 21ur-7052 mir-8206 Y37B11A.5 C35D10.1 T25G3.3 tif-1A Y55F3BR.17 F53F8.t1 sdhd-1 T22C1.1 Y43B11AR.7 ZK643.9 Y66D12A.16 pcbd-1 F49D11.t2 mel-28 rps-6 mir-5549
21ur-14295 C18A11.13 lev-9 nmat-2 sec-24.1 hex-3 K07C10.2 21ur-1058 ZK822.t1 Y54G2A.t5 21ur-11676 T27A3.12 Y7A9D.t2 T05B11.7 ppcd-1 F53G12.9 sod-2 his-65 F44E7.17 tmed-10 sls-2.13 C43G2.t1 larp-5 ins-37 M03C11.3
pro-1 F11A10.9 Y65B4BL.4 H27M09.6 hcp-3 cpt-2 jmjd-4 car-1 Y39B6A.37 Y65A5A.26 Y51A2D.37 wapl-1 dcs-1 Y65A5A.t3 C56G7.4 Y17G7B.21 epg-8 ngat-1 21ur-14760 Y57G11C.1145 F36H12.65 dhc-1 C16D9.11 F42H10.16 Y54G2A.58
acdh-13 vps-60 trap-3 C56C10.7 Y62F5A.16 C05C10.5 ZK1010.2 T22D1.19 algn-13 Y57G11C.t1 sre-23 rpr-1 C48B4.7 21ur-400 F36A2.7 frg-1 M01E5.t1 scc-1 Y23H5B.10 cec-5 msh-2 C09H10.20 rde-10 daf-10 Y37E11C.3
ZK994.t2 Y53F4B.47 T07H6.t1 pck-2 sls-2.11 C27H6.5 sir-2.1 C16H3.7 K11E4.9 lin-5 K11H12.1 msp-52 F08G5.t3 pgk-1 21ur-12485 spe-39 F39H2.3 C16H3.6 gpap-1 vps-15 B0280.21 D1046.6 bcs-1 K07C10.6 F56G4.6
rbm-3.1 F56F3.11 enu-3.1 F56D12.10 tofu-6 Y75B12B.3 21ur-356 F25F6.4 eel-1 rps-25 Y67H2A.10 sls-1.9 kin-35 prp-8 T06D8.17 F54F7.t1 W03C9.11 C05D2.16 F26F2.7 aka-1 tba-2 elac-2 21ur-9572 mzt-1 Y73B6A.14
T24D1.3 sec-31 C09D4.4 21ur-2561 ciao-1 rmh-1 mir-41 F46F11.7 iff-1 pgl-3 C33G3.t2 C28G1.8 nhr-47 T08B6.62 atg-7 act-1 C35D10.7 mrpl-37 memi-2 Y41C4A.9 C01G8.1 D1007.20 pole-1 cyp-31A5 T12F5.2
Y57G11C.43 pst-2 T12D8.10 K08H10.14 K11C4.6 K07C5.13 F56C9.3 F57B9.1 C45G9.11 rpl-28 enu-3.3 exo-3 sgt-1 Y53F4B.19 nol-6 R04D3.t5 dtmk-1 F22F1.9 mdt-18 nduf-9 snx-13 F25F6.3 Y48G8AL.7 F57A10.2 syp-3
pqn-71 C37H5.15 F59A7.8 ssb-1 cap-2 F18G5.t2 kel-3 gsox-1 21ur-9818 F57F5.7 T25E4.t1 rps-20 T22F3.t1 C49H3.14 F54D5.2 F55A11.8 K11E4.t6 F22F1.t3 B0244.t1 skr-18 ufbp-1 F59C6.18 C06B8.t1 cey-3 lea-1
slc-25A32 Y69A2AR.36 lias-1 F08G5.3 unc-40 madf-11 ZK973.11 pigq-1 mir-1833 C16B8.8 F10E9.4 ubq-1 Y39G10AR.30 F27E11.6 T01H3.7 nasp-1 F56C3.t1 try-3 ZK678.11 K12H4.t1 klp-7 mcm-2 21ur-6416 pmp-3 Y73B6BL.45
madf-8 C28G1.9 rsl-24D1 exos-4.1 F38E11.10 F12D9.t2 C09H10.13 syf-2 21ur-14033 Y54G2A.65 Y22D7AL.6 clec-57 F54F11.6 lig-4 wbp-4 epg-6 gtsf-1 Y110A7A.23 T24B8.7 mcm-4 K12H4.10 H09I01.4 cyb-2.1 Y75B8A.23 sms-3
C36B1.11 ribo-1 K01G5.10 nhr-142 W06A7.12 let-607 mom-4 ksr-2 rab-7 C02D4.10 eri-5 mon-2 ahsa-1 C52E12.t1 F10B5.2 acbp-6 ttc-7 ttr-53 21ur-5218 Y37E11AL.3 Y73B6BL.t1 paqr-1 ima-1 sup-5 chst-1
F43D9.8 riok-3 F58G1.2 Y51H4A.940 mtrr-1 D1007.22 W08A12.2 cbd-1 T22F3.t4 R166.2 K08E7.11 oma-2 trap-1 rpn-9 tag-30 F42A10.t1 npp-3 mom-1 mfsd-13.1 rps-12 srh-269 C16A11.3 rfgp-1 rbm-39 sls-2.1
F59C12.11 F22F1.t4 csc-1 Y65A5A.t1 C14B9.10 T21B4.18 F44A2.t1 skpt-1 fbxa-140 dld-1 21ur-370 F45G2.t1 R01H5.2 mei-2 Y39B6A.43 aman-2 C18A3.14 21ur-14318 M03D4.78 C18F10.7 cin-4 Y39A1A.t1 icd-1 sec-61.A pole-3
rpsa-1 isw-1 Y71F9AL.8 R151.12 F52D4.1 srx-89 Y47H9C.14 Y87G2A.18 C33A12.3 ltd-1 lin-35 snt-2 eif-2Bgamma anoh-2 F49D11.t1 chk-2 tyr-3 F32B5.9 F36A2.9 C27H6.12 Y39B6A.t9 R12C12.13 F08G5.18 vab-10 21ur-77
K11H3.t1 knl-3 ZK154.t3 ndk-1 imp-1 vps-72 sup-39 hrpu-1 T27A3.9 F14B4.t1 F53G12.17 zen-4 21ur-11355 F18A1.7 htz-1 pola-1 H27M09.7 aps-3 T28B4.t1 hrpr-1 Y73F8A.1171 cyk-7 rif-1.1 C15C6.3 F02H6.t1
M28.13 spig-18 thum-1 F49C5.15 F08G2.15 T28B4.14 C41C4.9 tbcd-1 his-67 cfim-1 Y105C5B.t3 W04G5.16 rpl-6 hop-1 wbp-11 hsf-2 F33D11.t2 cdk-1 F38G1.t2 Y34D9A.7 21ur-138 tat-3 uri-1 F31E3.9 C16H3.t2
mec-6 K11H3.t2 K11H12.t1 Y110A7A.15 epg-4 F55A11.13 asfl-1 21ur-6465 fbxb-85 Y65A5A.25 T23F1.t2 F10C1.t2 ZK622.8 21ur-12638 C14B9.15 Y51H7C.3 cyb-1 gld-2 psr-1 ztf-3 21ur-2607 cct-8 F41D9.t4 W02H3.t1 ubc-7
rfc-4 pgl-2 his-66 Y37B11A.t2 his-47 F56C11.3 twk-45 K09A11.t1 gpa-1 21ur-14503 W02H5.11 F57G8.t1 imp-3 K07C10.5 W09D6.t2 D1046.11 H27M09.5 rps-21 npp-27 Y69A2AR.t2 T23F1.8 ran-5 rnr-1 M01G5.1 rps-3
K10H10.11 cpi-1 T01B4.t1 C48C5.t3 F35C11.11 21ur-7377 cnk-1 catp-8 klp-16 T01C1.t1 C16A11.5 fbxa-203 ZK994.7 pptr-2 act-2 W04G5.8 kap-1 vps-51 C13B4.1 glh-2 F43E12.1 F28D1.13 rgs-5 21ur-12759 21ur-8844
K07C5.3 E04F6.6 F12D9.5 Y45F10B.17 F10E9.7 mdt-9 F38G1.t1 rrp-8 nipa-1 Y45F10B.59 F54F7.t2 ostf-4 ndc-80 C04A11.t1 Y66D12A.t1 21ur-14704 K08E7.12 chs-1 hmg-12 Y116A8C.9 T22D1.17 aly-2 F54E7.10 Y54G2A.44 tag-281
mafr-1 xnd-1 atp-1 F35C5.1 ima-2 sam-4 21ur-13979 Y59A8B.21 21ur-4291 C37H5.5 T24H7.6 mir-39 K11H12.13 21ur-13866 B0244.t2 C27F2.9 fdx-2 unc-11 21ur-11544 21ur-5867 Y71H2B.12 F25F6.t1 21ur-13340 rcat-1 C26C6.14
smn-1 T18D3.t1 ZC455.t1 F55A11.10 Y47H9A.2 spat-2 gex-3 dut-1 Y43D4A.t2 ZK617.10 C48B4.11 F12F6.17 lsm-8 par-2 WBGene00195249 fbxl-2 K07A1.13 F44E7.9 C17G10.14 F59C12.t3 gst-27 ymel-1 T10B9.12 taf-6.2 fask-1
T04D3.t3 mir-354 rbc-2 linc-92 F39B2.14 scpr-1 eif-2Bbeta F54E12.2 lin-38 znf-598 fcd-2 C16D9.t4 swsn-3 pdhk-2 attf-3 21ur-9360 his-56 cert-1 21ur-8153 tim-1 jhdm-1 K07C10.t1 cpg-4 C08D8.6 21ur-15184
C16B8.t3 athp-1 alg-5 K01G5.11 ZK262.t1 hsp-4 gid-7 C29A12.1 sec-61.G ivph-3 Y17G9B.5 Y74C9A.6 T19C4.12 ecps-1 maph-1.3 yars-2 F43A11.8 sygl-1 C06E7.95 ztf-15 B0350.73 smy-2 ears-2 col-38 cas-2
T05B11.9 such-1 ceh-92 W06A7.8 cdc-6 lab-1 enu-3.6 F38A5.2 T05F1.2 spe-45 T09B4.t2 T04D3.5 nud-1 gskl-2 spe-48 dnj-28 C33A12.4 pptr-1 gfat-2 his-59 gld-3 kin-14 21ur-1872 rpb-12 prom-1
C28G1.2 K05C4.4 W03C9.9 21ur-12952 imb-3 Y71H2AM.20 C51F7.3 ZK994.t1 T25B6.t2 clec-88 egg-1 Y39G10AR.24 F52C9.t1 T03E6.t1 C24H12.4 ubq-2 sls-2.15 pus-1 F54C4.4 smc-4 ZK617.t1 R74.8 ddx-23 dpy-30 tasp-1
F59C12.t2 21ur-6092 hrde-1 F18C5.13 C52E4.14 rpac-19 cogc-2 F37F2.4 21ur-5629 Y7A9D.65 rod-1 lmd-1 rpn-1 egl-30 sri-5 21ur-9109 Y47H9C.8 taf-6.1 znf-706 Y111B2A.12 M01E5.3 rpn-5 nxf-1 Y69A2AR.16 sld-2
gyg-2 atp-2 his-64 T09F3.4 spig-12 Y82E9BR.30 cox-6A Y37H2A.12 dnj-11 mig-5 rpb-5 Y47H9A.4 hat-1 mrpl-23 C36A4.4 szy-20 dnj-9 ZK994.9 F53F8.10 mtcu-2 mut-15 ptc-1 C18H7.16 F58G1.9 21ur-11737
nop-1 F33D11.15 F01G12.15 lsy-13 21ur-8833 ubl-5 ZK265.10 snrp-3 coh-4 F42C5.12 dvc-1 F25H2.16 mel-46 C07A9.14 W05F2.3 R10D12.13 cpna-3 rpl-17 mrpl-36 rbg-3 C16A11.2 B0393.10 Y105C5B.t2 lotr-1 clpp-1
ZK930.13 eef-2 F01D5.12 fbxc-44 fbp-1 F42G10.4 21ur-13751 unc-69 rec-8 F22F1.t5 21ur-8658 K03B8.18 C27F2.7 Y66D12A.6 W08F4.15 atx-2 otub-2 ZK622.4 F13H8.2 gcy-33 rps-26 R05F9.9 rps-23 emc-2 ccch-3
C37H5.16 rga-3 ugt-40 cnt-1 C45B11.9 mtr-4 C07H6.2 prp-40 mcrs-1 F19H8.t1 Y54G2A.70 intk-1 T25B6.10 cids-2 C28A5.1 21ur-14271 sco-1 ekl-7 C04E7.7 C09H10.11 gmn-1 Y22D7AL.10 Y54H5A.5 usp-3 ubr-5
Y41E3.1 C13G3.6 21ur-3398 Y69A2AR.t1 panl-2 chl-1 akap-17A 21ur-6749 ppm-2 W06B4.1 fars-3 T02G6.t1 pie-1 ani-2 Y45F3A.1 B0393.8 W09G10.t2 M04F3.2 rad-54.L2 Y55F3BR.9 R04E5.16 ZK507.t1 K04C2.11 him-19 hcp-4
gld-1 F22F1.5 F20D12.12 21ur-5470 W02G9.t2 K05F1.6 rpt-4 Y38F2AR.14 usp-39 sgo-1 fbxc-23 Y32B12B.2 R05D7.8 phip-1 21ur-13988 T01C3.3 Y71F9AM.7 21ur-8976 W04C9.6 Y111B2A.2 imb-1 Y24D9A.10 ZK973.1 Y37A1B.t1 C47F8.10
swsn-2.2 kbp-4 rpoa-2 sls-2.8 nduc-2 21ur-3718 ndua-8 syp-4 Y22D7AL.4 C05C10.7 top-2 ZK675.7 C30C11.14 sqd-1 F35G12.7 F07A11.9 T04D3.t1 ZK1067.t1 mir-4932 R107.5 C18A11.t2 Y69A2AR.37 Y43D4A.t1 dcn-1 hpo-29
R119.1 F09E5.18 zwl-1 fbxb-58 Y65A5A.t2 F57G8.t4 F58H1.3 C16D9.10 F11A1.t2 rpn-2 mex-5 taf-12 pygl-1 pdha-1 phm-2 T11F9.15 F09B9.t2 Y57G11B.4 F43G6.16 eef-1A.1 tbb-1 H41C03.3 F32A6.t1 Y17G9B.8 wwp-1
nfyc-1 eri-1 ubc-6 srz-97 gln-6 T23F11.7 ify-1 F43G6.3 C36E8.11 C06A6.4 F25F2.1 C07H6.17 Y65B4BR.10 apb-1 F32E10.10 W04D2.7 ZK897.2 F19H8.6 Y24D9A.11 elmd-1 sas-7 spcs-2 ave-1 F58G1.11 lgg-3
T04D3.t4 egg-5 bag-1 lsy-22 21ur-8265 F42G10.t1 C25F6.t3 plk-1 gly-14 Y22D7AL.17 M57.t1 C02D4.t1 C16A11.10 pcrg-1 ztf-8 sls-2.5 21ur-10941 chaf-2 T19C4.t1 C11E4.8 Y62F5A.15 W03G11.t1 21ur-3653 C06A1.9 lep-2
sls-2.12 C51F7.4 pcs-1 F49C5.t2 atg-4.1 dnsn-1 C24G6.12 Y54G2A.21 F59C6.15 W09D6.10 21ur-8352 Y39G10AR.9 F15G9.t1 mrpl-40 T06C12.16 Y37E3.20 F14E5.2 ZK970.11 21ur-9312 his-58 glh-4 deps-1 D2096.7 21ur-13801 ndab-2
21ur-1525 W02G9.t1 CD4.17 rsr-1 rplp-2.1 C26B2.7 ubr-4 mca-3 C53C7.t2 T08G5.11 magu-1 Y41D4A.6 cdk-9 F47G6.t1 slc-9B.2 cdc-37 wdr-46 syp-5 F22G12.t1 set-21 ari-1.4 W04D2.14 cox-5A hsp-90 E01B7.2
T04C12.14 T07H6.t2 C02B4.3 F15D3.t1 T10B5.3 mev-1 C23G10.7 str-206 Y46E12BL.2 Y54G2A.45 C49F5.t1 C28A5.11 evl-14 atm-1 K04D7.17 C04E7.t1 rde-12 Y54B9A.1 mrpl-55 W04C9.4 nono-1 ugt-12 F52H2.10 mir-37 rpl-22
syp-6 F35H8.t1 F35D11.12 mdt-19 Y73F8A.1175 Y23H5B.7 B0412.6 W02G9.9 mir-353 nog-1 hrde-4 F38H4.16 Y66D12A.28 rme-2 grif-1 rpi-2 F10C1.t1 bath-30 sun-1 ZK1127.6 scc-2 cul-4 Y53C12B.1 C16D9.13 K09H11.16
K08F11.6 acbp-5 rpl-5 rheb-1 E02C12.12 C06B8.t2 fbxa-211 cpsf-1 ubc-9 F10E7.2 cdc-48.1 his-60 rps-28 21ur-12556 T02E1.9 T19C4.11 R10E11.6 C27H6.9 orc-5 teg-4 F35H8.10 F59C12.9 rpb-11 F31E3.10 maph-1.2
mrpr-1 mir-40 tag-115 T04D3.t2 F10C1.16 rnp-8 F59C6.19 bop-1 K11H12.12 tre-1 chmp-7 C43G2.30 fbxa-217 Y54G2A.t2 emb-1 rpl-24 21ur-13429 H04D03.5 tin-9.2 wve-1 F31F7.6 K04C2.t3 B0280.22 21ur-7304 F56F3.10
C33G3.12 efl-1 21ur-14078 F49C5.t4 fib-1 Y87G2A.1 C02B4.8 set-9 Y71H2AM.t1 Y25C1A.8 R04F11.5 prps-1 cpg-1 unc-132 K07H8.9 nemp-1 F09E5.11 ZK994.11 F32D1.7 ints-4 F01D5.14 K09H9.1 F55A3.6 ZK262.17 F22B7.t1
K10B2.t1 R02F2.4 nol-10 Y105C5A.1283 T02E1.2 oma-1 F08G2.12 21ur-9016 rnt-1 nstp-10 K11H12.8 dnj-13 rsa-2 pabp-2 C23G10.1 rpl-35 vig-1 rpl-7A cox-5B F54C9.16 F09E5.3 tbg-1 rplp-1 ZK154.t4 F56B3.4
icln-1 W10C8.8 taf-9 W03C9.5 vars-1 F18G5.t1 R119.3 C41C4.11 mrg-1 F18C5.t1 hcp-1 F12F6.11 Y73F8A.1165 Y41D4B.4 C28A5.t2 C08F8.3 pigk-1 F30A10.9 Y75B12B.12 W02G9.7 ndub-8 T01C3.11 21ur-8789 vha-18 tsr-2
21ur-5229 C50F4.4 npp-8 C55B7.11 pid-5 21ur-5017 T04C12.15 Y75B12B.11 ZK622.t1 rpl-3 C53C7.t1 T28D6.13 cdd-2 egrh-2 gex-5 gpr-2 F10E7.11 dpy-26 K04C2.10 rps-24 dsb-2 mpz-3 cept-2 C02B4.t2 sna-2
crh-1 mvb-12 Y57G11B.t1 T22D1.5 Y53F4B.9 hsp-6 K08H10.15 Y47G6A.34 smy-9 C46C2.8 F56H6.17 Y37E3.26 21ur-12279 C09B9.80 hus-1 F36H12.66 Y39A1A.29 ifet-1 Y51H4A.t4 F15G9.8 pkd-2 W04G5.11 gmps-1 puf-5 rps-29
F45G2.12 spk-1 ift-43 anr-58 F44E7.4 mog-4 ced-9 sup-24 bmy-1 his-63 gasr-8 R05D7.3 rpl-14 K02C4.2 F08G2.10 set-16 T06D8.9 Y41E3.458 Y7A9D.66 F02H6.72 C49A9.10 idhg-1 Y39G10AR.26 Y71A12B.30 T09B4.t1
F08G5.t1 gsr-1
